Transcription factor: AKT2 (AKT serine/threonine kinase 2)
Species: Homo sapiens
Database: TransmiR v3, literature

Activated microRNAs (1):
- hsa-mir-22: PMID 20523723

Regulated microRNAs, direction not stated (3):
- hsa-mir-200a: PMID 22809628
- hsa-mir-200c: PMID 22809628
- hsa-mir-200b: PMID 22809628
